# ASXL3 (ASXL transcriptional regulator 3)

Organism: Homo sapiens
Source: ChIP-Atlas target genes
Method: ChIP-seq peaks within 5 kb of the transcription start site, averaged over public experiments; at most 1,000 genes are listed

Genes ranked by mean peak score (1000):
STRBP, HNRNPA2B1, CBX3, WDTC1, ALDH18A1, SLC39A10, EIF4G2, SLC25A25, NAIF1, DDX17, EPC2, GPR137, BAD, SEPTIN7, NUDT3, GSK3B, DAGLA, WASF2, PHF23, GABARAP, MSMO1, TRIM2, DICER1, XPO7, MBD2,
RSF1, AAMDC, SRGAP2, RUMY1, RUMY3, SRGAP2B, RUMY4, RPGRIP1L, FTO, MAP3K1, NKX2-8, DDX42, CCDC47, PMS1, ORMDL1, PFN2, SERPINI1, PDCD10, PDE4A, ARMC8, CEP43, MDM2, SRSF1, DENR, YIF1B,
KCNK6, CAPN15, WBP2, PDE7A, SPATC1L, RNF187, RABEP1, FGF20, CXXC1, BACH2, MAN1B1, RAD51AP1, FERRY3, HSPE1-MOB4, HSPE1, HSPD1, HSP90AA1, SFSWAP, CALM2, PPT1, MRPL45, HARBI1, ATG13, MTRNR2L1, FBXO8,
CEP44, TRIL, ZKSCAN2, TIMM22, ARL1, PSMC3, ERCC6L2, CMSS1, ZMPSTE24, GARS1, PHF12, XPNPEP3, ST13, UBB, ZNF232, USP6, SMARCE1, CFAP36, BRPF1, NUCKS1, TIMM9, KIAA0586, THAP6, ARHGEF4, XRCC5,
SETD1A, PDE12, USP49, LRP6, KMT5B, TELO2, PTX4, SRGAP2C, RUMY2, CFAP144, WDR89, TMEM69, GPBP1L1, PSEN2, TFAP4, RPL17-C18orf32, RPL17, TPGS2, COL9A2, RLF, H3-3A, TTC9B, GGNBP2, OSTC, CALM1,
CAP1, PPP1R37, LRRC23, SNRNP35, DMAC1, COQ10B, ASXL1, SLC25A11, RNF167, LRGUK, TRIM37, NHLRC2, DCLRE1A, PHF5A, ACO2, PTCD3, POLR1A, CSTF2, DNM2, SLC38A2, ILF2, MYCL, CDK12, PTPN4, PPIE,
MAP2K2, EXOSC8, ALG5, NR4A3, CLYBL, EXO5, IREB2, H4C3, H1-6, H2BC4, H2AC6, HSPA8, PSMD5, ARSJ, H4C15, H4C14, GOLGA8B, COQ9, CIAPIN1, RAB33B, SLC26A8, MAPK14, RPS11, WASF1, MGRN1,
CDC40, CRB1, RBM26, CLPB, ZNF684, SP2, CAPRIN2, PPP4R3B, TAF6, CNPY4, RIOK2, TUBGCP5, JUP, ZBED11, TIPIN, RPS26, DRC4, DBNDD1, ARF3, ANKFY1, TMEM209, SSMEM1, UHRF2, CDCA7, SRF,
SLC7A6, TIMM21, FBXO15, TMEM79, SMG5, TRIT1, CBX4, NKX2-1, BTBD10, MARCHF7, LAMP1, PDSS2, ABCF1, SKA1, PRDX1, TMEM18, PIM3, CFAP20, ABHD3, H4C2, H3C2, CDC5L, TMCO1, USPL1, HMGB1,
RPL12, LRSAM1, SRCIN1, UBC, RTN3, KMT2A, RPL32, H3-3B, STIP1, NAPA, H4C4, CHD2, SLX1B, SLX1A, BOLA2B, BOLA2, KLHL12, PUF60, MFSD2A, ZNF341, TLE1, TCP1, MRPL18, ENPP4, CLIC5,
RPS19, AHCTF1, ZZZ3, LUC7L2, TMEM9, TCF3, NCAPG, RPIA, PTMS, ETFA, TLE3, ADAT1, SLC24A2, C11orf96, USP35, KCTD21, MACROH2A2, MAP10, TMEM223, TMEM179B, BAIAP3, IQCH, CSNK1D, AAGAB, EIF4A2,
PREPL, CAMKMT, TOM1L2, DRC3, UBE2D3, RCOR3, BMP8B, TSC1, GFI1B, S100A5, S100A4, S100A3, TUBE1, FAM229B, RFC5, MMS22L, PER1, RPL6, PTPN11, BOLA2-SMG1P6, PRCC, POLI, H4C5, H2BC7, TSC22D2,
VPS28, LAMTOR3, ERGIC2, SLC6A6, NAA35, NFAT5, COL14A1, CBLN2, ATF4, BANP, UCKL1, ATF7-NPFF, ATF7, SPACA6, PUS7L, IRAK4, ZNF507, COPB2, PTPN12, LRRC24, C8orf82, S100A13, ING4, CHTOP, FCSK,
PNISR, FRG2C, STRIP1, RAB5B, DARS1, CORO6, PSIP1, KMT2D, IL17C, PLXNC1, PHKB, ITFG1, BATF3, MAMSTR, LCA5, TMEM88, NAA38, CYB5D1, H4C11, THAP9, SEC31A, PDRG1, FBXW11, L3MBTL3, FEM1A,
PDCD2L, LENG9, CKS2, ZCCHC14, NOP14, GRK4, AP1G1, SH3GL1, CHAF1A, HYLS1, PPM1D, PRKACA, KAT6A, FAM135A, SPRTN, EXOC8, MPC2, DCAF6, SUPT5H, MYBBP1A, GGT6, OR2T1, HSPA1B, EIF4A3, RBBP5,
KCTD9, CDCA2, LTV1, RC3H2, HSP90AB1, HPCAL4, AARS2, MLX, COASY, PAX9, MBTPS1, IL7, LHX2, RTTN, TSNAXIP1, RANBP10, C1orf74, MRPL54, APBA3, RELCH, PIGN, SH3BGR, LCA5L, NLK, WNK1,
PWWP3A, GABPB2, MTF2, NRL, DCAF11, TNFRSF13C, DNAJB6, CENPF, PPP4R3A, SPATA33, RPS29, MAD1L1, CREM, EVI5L, C18orf32, ADPRHL1, FMC1-LUC7L2, FMC1, ZCCHC4, CTNNB1, RPA2, KRR1, EOLA2, RPL10A, GOLGA3,
PLSCR1, SPRED1, SEC23B, CIAO3, CFDP1, H3C15, H3C14, H2AC19, H2AC18, SNRPD3, GUCD1, MIDEAS, WDR73, NMB, SPAG16, POLL, DUX4, DPCD, TMIGD2, FSD1, ZWILCH, ZNF335, RPL4, LMNA, DUSP7,
BRWD1, STAT3, FAM86B1, POR, DNAJB1, GBA1, RIPK2, ZNF687, PGD, INTS13, FGFR1OP2, SSR4, IDH3G, RPS28, NSUN3, NDUFA7, H4C8, DHFR2, CIC, LOC728392, KLHL20, VMAC, NDUFA11, GTPBP6, PAFAH2,
TMEM184A, ZNF423, PHIP, ATF2, TAOK1, CAND1, CACYBP, CCDC124, TNNT1, STXBP4, COX11, TTC32, SMG7, IMPA1, GLCE, YTHDC1, TGDS, RND3, TRMT10A, MTTP, TSNAX, SLC39A13, STYXL1, SLC39A7, RXRB,
HSD17B8, ZFP69B, RFX1, ASH2L, ZNF286A, NANP, HERC1, CCNG2, USP38, IFT172, DYNC1LI2, CAMTA2, SRCAP, LOC730183, TM9SF2, WDR7, DNAAF3, MRPS28, C18orf21, ST3GAL2, CUL3, RBM15, NDUFS3, KBTBD4, NPTN,
TTC23, LRRC28, CACTIN, MRPL34, DDA1, ABHD8, INO80C, CD274, CLTC, MBD1, DUSP6, TOPORS, TZMP1, HSPA1L, HSPA1A, VANGL2, DMAP1, PKM, NVL, ZNF384, SKIC2, NELFE, POLR2J2, PRPF8, PDXDC1,
EED, CCNT1, YARS2, NOTCH1, PACS2, CBX2, BRF1, SF1, TGFB1I1, COMMD1, CCT4, MIB1, OSGEPL1, FAM76A, SPPL2B, LSM7, SLX9, CEP350, MAP3K6, PSMB6, ZNF24, PALS1, NXT2, UBE3C, WBP1L,
NUDT9, NARS2, SEC22C, DLD, SNAPC3, DBR1, ZNF418, ESCO1, ATXN2, ZFP69, FSIP1, EEF1E1, CD2AP, LCK, FAM167B, QRICH1, ANKRD13C, PPIG, NDUFS6, MRPL36, PHAF1, UBOX5, FASTKD5, TIPRL, DYM,
ZNF850, ODF2L, HUWE1, ZNF414, VIPAS39, AHSA1, PGK1, GAPDH, FBH1, EEF1A1, ANKRD16, KHSRP, BAIAP2, RORA, ABCF3, NXPH3, LRCH4, FBXO24, UPF3A, PCNP, SNRPE, ZBTB4, SLC35G6, POLR2A, RABGEF1,
CCNI, NUFIP2, TPGS1, PPIP5K2, GIN1, DUSP18, C6orf89, ZNF185, PES1, BZW1, VPS4B, MYCBP, GRB2, TECR, SLC25A4, SLC15A4, SMNDC1, SMAP2, SAXO1, RRAGA, RNF186, SNX12, GDI1, TMEM259, HNRNPL,
CNN2, PMF1-BGLAP, PMF1, ZNF444, TRAPPC2, OFD1, RBL1, CCNC, EIF5, ERCC5, FAM187A, EFTUD2, DNAAF19, SP1, RBM8A, SMARCAL1, KAAG1, DCDC2, NEURL4, VDAC3, TAF1C, ADAD2, PLRG1, BEST1, DNMT3B,
SS18, FOXJ3, TMEM70, TLE4, JOSD2, ELOC, ASPDH, WDR77, ATP5PB, DNAH2, PIBF1, DIS3, UTP14A, IBA57, SHPRH, RCC1, SOD2, OTUD3, WDR24, SEC11C, QTGAL, KIN, CCDC88A, ATP5F1C, WDR5,
PDXK, NKTR, EFNB2, CTBP1, RASA4B, RPS7, DBI, C2orf76, NFYC, MED1, PRKCSH, ODAD3, RPS15, GTF2IRD2B, EHD1, API5, KRT5, C1orf159, UTP25, THAP1, SLC6A9, SNRPD1, RNF169, PACSIN2, OGT,
SMC4, IFT80, PABPN1, VPS9D1, RAB11B, DHX37, CTBS, BRI3BP, POLR2E, SLC35A5, KDM4B, DNAJA1, ATG3, APTX, TTLL10, XRCC1, NMNAT1, LZIC, TSC22D3, NCBP2L, CCDC117, ASCC1, ANAPC16, RNF223, AGBL3,
ATP5F1A, LRR1, CCDC30, ETFRF1, DNAI7, COPS7A, INTS9, HMBOX1, WDR83OS, WDR83, MAN2B1, USP36, FARSA, CALR, ATAD2, SNX24, ZFYVE28, CFAP99, CENPI, CACNA1S, AKTIP, MOB3A, IZUMO4, TARDBP, MORF4L2,
ZNF420, COMMD6, EFHC1, C19orf48P, ARF6, PMVK, KDM5A, CCDC77, ASPSCR1, SUGP1, MAU2, CCDC8, BCAS2, RNF168, FOXO6, PPP1CC, TAF13, SF3A3, NOL11, SYT5, PRMT1, CSNK1G2, ARPC2, VPS45, H3C13,
H2BC18, CYP51A1, ANGEL1, EIF1AD, BANF1, ZSWIM3, ACOT8, EVX2, UBE2O, AANAT, FLAD1, COX7A2L, COA8, BAG5, SPHK2, RPL29, RPL18, SACK1E, CFAP70, DOHH, SMC1B, SETDB2, RIBC2, CAB39L, APLP1,
ACTB, KDM3A, COX19, UBFD1, EARS2, PSPN, ALKBH7, VCPIP1, C8orf44-SGK3, MRFAP1, ZNF219, TMEM253, NRDC, RABEP2, YY1, SEC62, ZSCAN30, NUF2, CCDC88B, TAS1R1, POLR2M, P3H2, NOL9, LTBP2, STT3A,
LOXL1, UBAP1, SLC17A5, GIT2, GEMIN8, ANKRD13A, SRSF7, MAK16, DSTYK, ORAI3, ELF2, TTC23L, THAP11, STPG3, NUTF2, NELFB, CENPT, SLC5A1, KAZALD1, FECH, CYB5A, RPL27A, RPS3A, HSBP1, CRLS1,
BROX, AIDA, ZMAT5, UQCR10, MRPS14, CYBA, ATXN2L, MICU3, MICOS10-NBL1, MICOS10, IP6K3, UBR3, METTL5, EIF2D, SDE2, MRPS31, FLNA, CISD2, UBE4A, LRRC45, GGCX, CHURC1-FNTB, CHURC1, CENPX, GPATCH3,
TMEM160, SVIP, NAF1, GNB2, CNDP2, RPF1, ZBTB2, SF3B3, PNMA6E, COG4, CNPY2, BBC3, ACTRT3, AP2S1, OVCA2, GFUS, CHMP4B, CNP, OSBP, MYEF2, CTXN2, ITGB3BP, EFCAB7, DMXL2, FOS,
PGAM5, PEMT, RAVER1, NDRG4, KSR2, SCNM1, LYSMD1, FMOD, ING1, SMPDL3A, PPP1R14D, WDR97, SCAMP5, MAF1, HSPA4, FUS, ENDOV, AHI1, UBQLN4, NARS1, LAMTOR2, HOOK1, PXMP2, POLE, HEXD,
ALG14, MIEN1, TMEM208, MBIP, FBXL9P, FKBP4, SLC39A1, POLR2C, FRMD6, FASTKD2, YJU2B, TSR3, PPP1R2, GNPTG, UBE2Q1, ZNF76, PYGO2, PRRG2, NOSIP, LOC101928120, E4F1, PRMT3, TNPO3, LEO1, USP53,
PAQR4, INTS4, YWHAE, GIPC1, ZNF571, ZNF540, ZDHHC12, NUCLEOLIN, KIAA0232, ASPH, ASNS, PLOD2, HIBADH, SKA3, REEP4, RAB29, MRPL57, HMCN1, HERPUD1, PLAG1, CHCHD7, ARNT, P4HB, NCAPD2, MRPL51
